Set: STAU1
Species: Homo sapiens
Database: Enrichr library BioPlex 2017
Set type: proteins that physically interact with the named protein or belong to its complex
Resource: http://bioplex.hms.harvard.edu/

Genes (42):
RBM34, FBXO11, RRS1, UPF1, WDR46, RPL37A, RPL26L1, PPAN, PUM3, RPL14, RBM28, STAU2, DDX31, ELAVL4, PPAN-P2RY11, RRP8, RPL8, NMNAT1, MAGEB10, PRR11, NOL12, RPL30, RPS14, ZC3HAV1, PLEKHO1,
BAAT, BRIX1, CNBP, PRKRA, H1-1, CPNE4, GPATCH4, DKC1, RBM4B, RPL18A, GLYR1, RALY, FTSJ3, KNOP1, ZNF512, TARBP2, H1-4
